# GO0006941 striated muscle contraction

Organism: Mus musculus
Source: miEAA, miRWalk GO mature

microRNAs (7):
mmu-miR-9-5p, mmu-miR-122-5p, mmu-miR-324-3p, mmu-miR-541-5p, mmu-miR-1a-3p, mmu-miR-15a-5p, mmu-miR-34b-5p
